Organism: Gallus gallus
Source: Gene Ontology annotations
Aspect: biological process
Evidence codes: IBA biological aspect of ancestor; IEA electronic annotation; ISS sequence or structural similarity

Genes annotated directly (4):
- EPHA7 (EPH receptor A7): involved in, IEA
- PTPRS (protein tyrosine phosphatase, receptor type S): involved in, IEA; ISS
- ULK1 (unc-51 like autophagy activating kinase 1): involved in, IBA
- ULK2 (unc-51 like autophagy activating kinase 2): involved in, IBA

GO term: negative regulation of collateral sprouting
Any process that stops, prevents, or reduces the frequency, rate or extent of collateral sprouting.
Identifier: GO:0048671
Synonyms: down regulation of collateral sprouting; down-regulation of collateral sprouting; downregulation of collateral sprouting
Parent terms: is a negative regulation of cell growth; is a negative regulation of developmental growth; is a regulation of collateral sprouting; is a negative regulation of axonogenesis
Regulates: negatively regulates collateral sprouting
